Organism: Homo sapiens
Source: Harmonizome dataset GO Biological Process Annotations 2025
Set type: biological process
Association: gene-biological process associations from curated gene annotations
Measurement: association by literature curation

Genes (14):
CCND1, CDK2, CDPF1, DGKZ, FBXO31, MUC1, POLR1B, PRKDC, RFWD3, RPS27L, SDE2, TP53, TRIAP1, WAC

Gene list: mitotic G1 DNA damage checkpoint signaling
Link: http://amigo.geneontology.org/amigo/term/GO:0031571
